structural constituent of skin epidermis (GO:0030280)
Homo sapiens, miEAA, GO Annotations indirect mature

microRNAs (147):
hsa-miR-1-3p hsa-miR-106a-5p hsa-miR-106b-5p hsa-miR-1199-5p hsa-miR-1207-5p hsa-miR-122-5p hsa-miR-124-3p hsa-miR-1249-5p hsa-miR-1252-5p hsa-miR-125b-5p hsa-miR-1306-5p hsa-miR-132-3p hsa-miR-1321 hsa-miR-1323 hsa-miR-133a-3p hsa-miR-139-3p hsa-miR-145-5p hsa-miR-148b-3p hsa-miR-149-3p hsa-miR-151a-5p hsa-miR-151b hsa-miR-155-5p hsa-miR-17-5p hsa-miR-1827 hsa-miR-186-5p
hsa-miR-195-5p hsa-miR-196a-5p hsa-miR-199a-3p hsa-miR-19a-5p hsa-miR-19b-1-5p hsa-miR-19b-2-5p hsa-miR-20a-5p hsa-miR-20b-5p hsa-miR-2114-3p hsa-miR-216b-3p hsa-miR-224-5p hsa-miR-26b-5p hsa-miR-30a-3p hsa-miR-30a-5p hsa-miR-3150b-3p hsa-miR-3173-3p hsa-miR-3175 hsa-miR-335-5p hsa-miR-342-3p hsa-miR-3609 hsa-miR-3688-5p hsa-miR-3689d hsa-miR-3691-3p hsa-miR-371a-5p hsa-miR-371b-5p
hsa-miR-372-5p hsa-miR-373-5p hsa-miR-377-3p hsa-miR-3921 hsa-miR-3939 hsa-miR-3973 hsa-miR-4257 hsa-miR-4264 hsa-miR-4270 hsa-miR-4303 hsa-miR-4316 hsa-miR-4328 hsa-miR-4426 hsa-miR-4441 hsa-miR-4468 hsa-miR-4470 hsa-miR-4490 hsa-miR-4533 hsa-miR-4643 hsa-miR-4647 hsa-miR-4650-5p hsa-miR-4651 hsa-miR-4653-5p hsa-miR-4662b hsa-miR-4688
hsa-miR-4690-5p hsa-miR-4693-3p hsa-miR-4709-3p hsa-miR-4710 hsa-miR-4712-3p hsa-miR-4728-5p hsa-miR-4739 hsa-miR-4747-5p hsa-miR-4749-3p hsa-miR-4750-3p hsa-miR-4756-5p hsa-miR-4763-3p hsa-miR-4774-5p hsa-miR-4778-3p hsa-miR-4779 hsa-miR-4784 hsa-miR-4796-3p hsa-miR-4797-3p hsa-miR-483-3p hsa-miR-486-3p hsa-miR-497-3p hsa-miR-5192 hsa-miR-5195-5p hsa-miR-5196-5p hsa-miR-519d-3p
hsa-miR-520g-3p hsa-miR-520h hsa-miR-526b-3p hsa-miR-548a-3p hsa-miR-548ah-5p hsa-miR-548ar-3p hsa-miR-548az-3p hsa-miR-548e-3p hsa-miR-548f-3p hsa-miR-548o-3p hsa-miR-5586-3p hsa-miR-5589-3p hsa-miR-593-5p hsa-miR-605-3p hsa-miR-608 hsa-miR-6134 hsa-miR-616-5p hsa-miR-6165 hsa-miR-6721-5p hsa-miR-6731-5p hsa-miR-6736-3p hsa-miR-6743-5p hsa-miR-6751-3p hsa-miR-6754-5p hsa-miR-6780a-3p
hsa-miR-6785-5p hsa-miR-6797-5p hsa-miR-6809-5p hsa-miR-6814-5p hsa-miR-6823-3p hsa-miR-6846-3p hsa-miR-6847-5p hsa-miR-6851-5p hsa-miR-6859-3p hsa-miR-6875-3p hsa-miR-6880-5p hsa-miR-6883-5p hsa-miR-6891-5p hsa-miR-6892-3p hsa-miR-7-5p hsa-miR-767-5p hsa-miR-7854-3p hsa-miR-8085 hsa-miR-8485 hsa-miR-877-3p hsa-miR-93-5p hsa-miR-9500
